# Cajal body (GO:0015030)

Organism: Drosophila melanogaster
Source: FlyEnrichr library GO Cellular Component 2018
Set type: genes annotated to a Gene Ontology cellular component

Genes (12):
- CG10909 (uncharacterized protein)
- coil (coilin)
- elav (embryonic lethal abnormal vision)
- Fib (Fibrillarin)
- Gem3 (Gemin 3)
- msk (moleskin)
- Ns3 (Nucleostemin 3)
- Parp1 (Poly-(ADP-ribose) polymerase 1)
- SmB (Small ribonucleoprotein particle protein SmB)
- Smn (survival motor neuron)
- Snup (Snurportin)
- WDR79 (WD repeat domain 79)
